Relations of Homo sapiens H2AJ in curated interaction databases, through Pathway Commons

H2AJ interacts with AR (BioGRID) [PMID 32814769]; ARGLU1 (BioGRID) [PMID 33961781]; BUD13 (BioGRID) [PMID 33961781]; C9orf78 (BioGRID) [PMID 33961781]; CACTIN (BioGRID) [PMID 33961781]; CBL (BioGRID) [PMID 36470425]; CBX8 (BioGRID) [PMID 33961781]; CDK12 (BioGRID) [PMID 33961781]; CIT (BioGRID) [PMID 31586073]; CRAMP1 (BioGRID) [PMID 33961781]; CWC25 (BioGRID) [PMID 33961781]; CXXC1 (BioGRID) [PMID 33961781]; DCAF13 (BioGRID) [PMID 33961781]; DDX3X (IntAct) [PMID 22810585]; DDX46 (BioGRID) [PMID 33961781]; DHX36 (BioGRID) [PMID 33961781]; DIDO1 (BioGRID) [PMID 33961781]; DNAJC2 (BioGRID) [PMID 35271311]; DNTTIP2 (BioGRID) [PMID 33961781]; ELK4 (IntAct/BioGRID) [PMID 31980649]; ELOA (BioGRID) [PMID 33961781]; ESCO2 (BioGRID) [PMID 33961781]; ESF1 (BioGRID) [PMID 33961781]; FAM204A (BioGRID) [PMID 33961781]; GON4L (BioGRID) [PMID 33961781].
H2AJ interacts with H1-0 (BioGRID) [PMID 35271311]; H2BC17 (BioGRID) [PMID 33961781]; H2BC21 (BioGRID) [PMID 35271311]; H2BC5 (BioGRID) [PMID 33961781]; HABP4 (BioGRID) [PMID 33961781]; HEXIM1 (BioGRID) [PMID 29845934]; HNRNPD (BioGRID) [PMID 26318153]; HNRNPLL (BioGRID) [PMID 33961781]; HSF1 (BioGRID) [PMID 35271311]; ING4 (BioGRID) [PMID 26496610]; IPO9 (BioGRID) [PMID 33961781]; KIF20B (BioGRID) [PMID 33961781]; KNOP1 (BioGRID) [PMID 33961781]; KPNA4 (IntAct) [PMID 22810585]; LARP7 (BioGRID) [PMID 29845934]; LENG1 (BioGRID) [PMID 33961781]; LIN28A (IntAct) [PMID 34816099]; MAP9 (BioGRID) [PMID 33961781]; MCM2 (BioGRID) [PMID 25963833]; MCM5 (BioGRID) [PMID 25963833]; MED27 (BioGRID) [PMID 35271311]; MEPCE (BioGRID) [PMID 29845934]; MIER1 (BioGRID) [PMID 33961781]; MIER3 (BioGRID) [PMID 33961781]; MMS22L (BioGRID) [PMID 33961781].
H2AJ interacts with NEK4 (IntAct/BioGRID) [PMID 25798074]; NKAPD1 (BioGRID) [PMID 33961781]; NOL10 (BioGRID) [PMID 33961781]; NPAT (BioGRID) [PMID 33961781]; PARP1 (BioGRID) [PMID 35271311]; PHF3 (BioGRID) [PMID 33961781]; PINK1 (BioGRID) [PMID 31300519]; PINX1 (BioGRID) [PMID 33961781]; PNMA8A (BioGRID) [PMID 33961781]; PPM1G (BioGRID) [PMID 33961781]; PPP1CA (IntAct) [PMID 25593058]; PRKCB (IntAct/BioGRID) [PMID 31980649]; PRPF38A (BioGRID) [PMID 33961781]; PRPF38B (BioGRID) [PMID 33961781]; PRPF40A (BioGRID) [PMID 33961781]; PRRC2A (BioGRID) [PMID 33961781]; PTDSS2 (BioGRID) [PMID 35271311]; RAD21 (BioGRID) [PMID 22145905]; RBBP6 (BioGRID) [PMID 33961781]; RBM14 (BioGRID) [PMID 33961781]; RBM25 (BioGRID) [PMID 33961781]; RBM27 (BioGRID) [PMID 33961781]; RBMXL1 (BioGRID) [PMID 33961781]; RIOK2 (BioGRID) [PMID 33961781]; RP9 (BioGRID) [PMID 33961781].
H2AJ interacts with RRP36 (BioGRID) [PMID 33961781]; RRP7A (BioGRID) [PMID 33961781]; RTF1 (BioGRID) [PMID 33961781]; SFSWAP (BioGRID) [PMID 33961781]; SLFN11 (BioGRID) [PMID 33536335]; SNIP1 (BioGRID) [PMID 33961781]; SNRNP27 (BioGRID) [PMID 33961781]; SSRP1 (BioGRID) [PMID 33961781]; SUPT16H (BioGRID) [PMID 33961781]; TJP2 (BioGRID) [PMID 33961781]; TONSL (BioGRID) [PMID 33961781]; TRIM14 (BioGRID) [PMID 29053956]; TRIM67 (BioGRID) [PMID 36215168]; TRIP12 (BioGRID) [PMID 33961781]; U2AF2 (BioGRID) [PMID 26641092]; UBQLN1 (BioGRID) [PMID 33277362]; USP36 (BioGRID) [PMID 33961781]; UTP11 (BioGRID) [PMID 33961781]; VCP (BioGRID) [PMID 23383273]; WBP11 (BioGRID) [PMID 33961781]; WDR46 (BioGRID) [PMID 33961781]; YY1AP1 (BioGRID) [PMID 33961781]; ZCCHC17 (BioGRID) [PMID 33961781]; ZGPAT (BioGRID) [PMID 33961781].